Organism: Homo sapiens
Source: miEAA, NPInter mature

microRNAs (48):
hsa-miR-1236-3p, hsa-miR-125a-3p, hsa-miR-125b-1-3p, hsa-miR-1323, hsa-miR-138-2-3p, hsa-miR-181a-2-3p, hsa-miR-181b-5p, hsa-miR-181c-3p, hsa-miR-182-3p, hsa-miR-218-1-3p, hsa-miR-218-2-3p, hsa-miR-224-3p, hsa-miR-27a-3p, hsa-miR-30a-3p, hsa-miR-30b-3p, hsa-miR-30c-1-3p, hsa-miR-30d-3p, hsa-miR-30e-3p, hsa-miR-3144-3p, hsa-miR-3168, hsa-miR-3182, hsa-miR-32-3p, hsa-miR-337-3p, hsa-miR-342-3p, hsa-miR-361-3p,
hsa-miR-377-3p, hsa-miR-382-5p, hsa-miR-412-3p, hsa-miR-4286, hsa-miR-490-3p, hsa-miR-511-5p, hsa-miR-522-3p, hsa-miR-548a-3p, hsa-miR-548e-3p, hsa-miR-548f-3p, hsa-miR-548g-3p, hsa-miR-548o-3p, hsa-miR-548x-3p, hsa-miR-551b-3p, hsa-miR-573, hsa-miR-589-3p, hsa-miR-596, hsa-miR-603, hsa-miR-615-3p, hsa-miR-759, hsa-miR-769-3p, hsa-miR-875-3p, hsa-miR-888-3p

microRNA set: NBR1
